# attachment of spindle microtubules to kinetochore (GO:0008608)

Organism: Drosophila melanogaster
Source: FlyEnrichr library GO Biological Process GeneRIF
Set type: genes linked to the term through PubMed papers that mention both

Genes (11):
asp, BubR1, Cdlc2, chb, cmet, DCTN1-p150, gammaTub37C, Klp10A, polo, Spc25, ssp2
